Organism: Caenorhabditis elegans
Source: WormEnrichr library Anatomic Associations WormBase 2018
Set type: genes associated with an anatomical structure

Genes (21):
- che-14 (SSD domain-containing protein)
- cyn-3 (Peptidyl-prolyl cis-trans isomerase 3)
- exc-4 (Chloride intracellular channel exc-4)
- hil-1 (Histone H1.X)
- hsp-90 (Heat shock protein 90)
- ifb-1 (Intermediate filament protein ifb-1)
- let-60 (Ras protein let-60)
- lim-6 (LIM/homeobox protein lim-6)
- lips-7 (LIPaSe related;Triacylglycerol lipase)
- mir-51 (ncRNA)
- mir-52 (ncRNA)
- mir-53 (ncRNA)
- mir-54 (ncRNA)
- mir-55 (ncRNA)
- mir-56 (ncRNA)
- plc-1 (1-phosphatidylinositol 4,5-bisphosphate phosphodiesterase epsilon-1;Phosphoinositide phospholipase C)
- sca-1 (Calcium-transporting ATPase)
- tag-120 (Transmembrane BAX inhibitor motif-containing protein 4)
- wrt-5 (Warthog protein 5)
- Y56A3A.7 (Homeobox protein cut-like)
- yap-1 (Yes-associated protein homolog 1)

Set: excretory system(WBbt:0005736)
